# regulation of defense response to virus by host

Organism: Sus scrofa
Source: Gene Ontology annotations
Aspect: biological process
Evidence codes: IEA electronic annotation

Any host process that modulates the frequency, rate, or extent of the antiviral response of a host cell or organism.

Genes annotated directly (3):
- IFNLR1 (interferon lambda receptor 1): involved in, IEA
- MMP12 (matrix metallopeptidase 12): involved in, IEA
- RNF216 (ring finger protein 216): involved in, IEA

Further genes annotated to more specific terms (19):
- CGAS (cyclic GMP-AMP synthase)
- DTX3L (deltex E3 ubiquitin ligase 3L)
- HSP90AA1 (heat shock protein 90 alpha family class A member 1)
- IL12B (interleukin 12B)
- IL23A (interleukin 23 subunit alpha)
- IL23R (interleukin 23 receptor)
- MAVS (mitochondrial antiviral signaling protein)
- MUL1 (mitochondrial E3 ubiquitin protein ligase 1)
- PARP9 (poly(ADP-ribose) polymerase family member 9)
- PTPN22 (protein tyrosine phosphatase non-receptor type 22)
- RIGI (RNA sensor RIG-I)
- SELENOK (selenoprotein K)
- SIN3A (SIN3 transcription regulator family member A)
- STING1 (stimulator of interferon response cGAMP interactor 1)
- TARBP2 (TARBP2 subunit of RISC loading complex)
- TOMM70 (translocase of outer mitochondrial membrane 70)
- TRIM44 (tripartite motif containing 44)
- TRIM6 (tripartite motif containing 6)
- ZDHHC1 (zinc finger DHHC-type containing 1)

Identifier: GO:0050691
Synonyms: host regulation of antiviral response; regulation by host of antiviral response
Parent terms: is a regulation of defense response to virus
Child terms with annotated genes: positive regulation of defense response to virus by host (17); negative regulation of defense response to virus by host (2)
